Gene set: heterochromatin organization
Species: Homo sapiens
Database: Harmonizome dataset GO Biological Process Annotations 2023
Description: Any process that results in the specification, formation or maintenance of the physical structure of eukaryotic heterochromatin, a compact and highly condensed form of chromatin. (Gene Ontology, GO_0070828)
Link: http://amigo.geneontology.org/amigo/term/GO_0070828
Set type: biological process
Association: gene-biological process associations from curated gene annotations
Measurement: association by literature curation

Genes (40):
- BAHD1 (bromo adjacent homology domain containing 1)
- BAZ2A (bromodomain adjacent to zinc finger domain 2A)
- CBX3 (chromobox 3)
- CTBP1 (C-terminal binding protein 1)
- EZH1 (enhancer of zeste 1 polycomb repressive complex 2 subunit)
- EZH2 (enhancer of zeste 2 polycomb repressive complex 2 subunit)
- H1-0 (H1.0 linker histone)
- H1-9P (H1.9 linker histone, pseudogene)
- HDAC2 (histone deacetylase 2)
- HDAC5 (histone deacetylase 5)
- HMGA2 (high mobility group AT-hook 2)
- HMGB1 (high mobility group box 1)
- HP1BP3 (heterochromatin protein 1 binding protein 3)
- KMT2D (lysine methyltransferase 2D)
- L3MBTL1 (L3MBTL histone methyl-lysine binding protein 1)
- LMNA (lamin A/C)
- LMNB1 (lamin B1)
- LMNB2 (lamin B2)
- LOXL2 (lysyl oxidase like 2)
- MECOM (MDS1 and EVI1 complex locus)
- MTHFR (methylenetetrahydrofolate reductase)
- PCID2 (PCI domain containing 2)
- POLE3 (DNA polymerase epsilon 3, accessory subunit)
- PPM1D (protein phosphatase, Mg2+/Mn2+ dependent 1D)
- PRDM16 (PR/SET domain 16)
- RB1 (RB transcriptional corepressor 1)
- SCMH1 (Scm polycomb group protein homolog 1)
- SETD7 (SET domain containing 7, histone lysine methyltransferase)
- SETDB1 (SET domain bifurcated histone lysine methyltransferase 1)
- SETDB2 (SET domain bifurcated histone lysine methyltransferase 2)
- SIRT1 (sirtuin 1)
- SIRT2 (sirtuin 2)
- SMARCA5 (SNF2 related chromatin remodeling ATPase 5)
- SNAI1 (snail family transcriptional repressor 1)
- SPTY2D1 (SPT2 chromatin protein domain containing 1)
- TNP1 (transition protein 1)
- TRIP12 (thyroid hormone receptor interactor 12)
- UBR2 (ubiquitin protein ligase E3 component n-recognin 2)
- UBR5 (ubiquitin protein ligase E3 component n-recognin 5)
- UHRF1 (ubiquitin like with PHD and ring finger domains 1)
